Organism: Homo sapiens
Source: DSigDB
Evidence: approved drug, PubChem bioassay activity

Targets (4):
- JAK1 (Janus kinase 1)
- JAK2 (Janus kinase 2)
- JAK3 (Janus kinase 3)
- TYK2 (tyrosine kinase 2)

Compound: Tofacitinib citrate
